negative regulation of interleukin-18 production
Bos taurus, Gene Ontology annotations

Any process that stops, prevents, or reduces the frequency, rate, or extent of interleukin-18 production.

Identifier: GO:0032701
Synonyms: down regulation of interleukin-18 production; down-regulation of interleukin-18 production; downregulation of interleukin-18 production; negative regulation of IL-18 production
Parent terms: is a negative regulation of cytokine production; is a regulation of interleukin-18 production
Regulates: negatively regulates interleukin-18 production
Aspect: biological process
Evidence codes: IEA electronic annotation

Genes annotated directly (1):
- CD84 (CD84 molecule): involved in, IEA
